Organism: Dictyostelium discoideum
Source: Gene Ontology annotations
Aspect: cellular component
Evidence codes: IBA biological aspect of ancestor

Genes annotated directly (1):
- ercc8: part of, IBA

Further genes annotated to more specific terms (6):
- ercc1
- gtf2h1 (general transcription factor IIH component)
- ercc4
- repB (transcription factor IIH subunit)
- DDB_G0280913 (hypothetical protein)
- DDB_G0294290 (xeroderma pigmentosum group G family protein)

GO term: nucleotide-excision repair complex
Any complex formed of proteins that act in nucleotide-excision repair.
Identifier: GO:0000109
Parent terms: is a nuclear protein-containing complex
Child terms with annotated genes: nucleotide-excision repair factor 1 complex (2); nucleotide-excision repair factor 3 complex (4); ERCC4-ERCC1 complex (1)
